# allergic cutaneous vasculitis

Organism: Xenopus tropicalis
Source: Alliance of Genome Resources disease annotations
Evidence codes: IEA electronic annotation

A hypersensitivity vasculitis that results in inflammation of small blood vessels, characterized clinically by palpable purpura, which is a slightly elevated purpuric rash over one or more areas of the skin.

Associated genes (1):
- csf3 (colony stimulating factor 3): implicated via orthology, IEA based on CSF3 (Hsa)

Identifier: DOID:11450
Synonyms: allergic cutaneous angiitides; Allergic Cutaneous Angiitis; allergic cutaneous vasculitides; autoimmune hypersensitivity angiitis; Cutaneous Leukocytoclastic Angiitides; Cutaneous Leukocytoclastic Angiitis
Parent terms: is a skin disease; is a hypersensitivity vasculitis
